# stem cell division

Organism: Xenopus tropicalis
Source: Gene Ontology annotations
Aspect: biological process
Evidence codes: ISS sequence or structural similarity

The self-renewing division of a stem cell. A stem cell is an undifferentiated cell, in the embryo or adult, that can undergo unlimited division and give rise to one or several different cell types.

Genes annotated directly (1):
- cul3 (cullin 3): acts upstream of or within, ISS

Further genes annotated to more specific terms (2):
tdrd12, zfp36l2

Identifier: GO:0017145
Synonyms: stem cell renewal
Parent terms: is a cell division
Child terms with annotated genes: germ-line stem cell division (1); somatic stem cell division (1)
